Cri-du-Chat syndrome
Homo sapiens, DISEASES (Jensen lab), knowledge channel; confidence from 1 to 5

A syndrome that has material basis in deletion of the end of the chromosome 5 p arm and that is characterized by intellectual disability, delayed development, small head size, low birth weight, weak muscle tone widely set eyes, low-set ears, a small jaw, a rounded face and a high-pitched cry that sounds like that of a cat.

Identifier: DOID:12580
Synonyms: 5p deletion syndrome; 5p minus syndrome; 5p Minus Syndromes; 5p partial monosomy syndrome; 5p Syndrome; 5p- Syndromes
Parent terms: is a chromosomal deletion syndrome; is a intellectual disability; is a Multiple Abnormalities

Genes annotated directly (1):
- CTNND2 (catenin delta 2): confidence 5, MedlinePlus
